# hirshsprung

Organism: Homo sapiens
Source: Enrichr library Enrichr Users Contributed Lists 2020
Set type: gene lists contributed by users
Resource: https://maayanlab.cloud/Enrichr

Genes (26):
- GSN (gelsolin)
- CFTR (CF transmembrane conductance regulator)
- HIRA (histone cell cycle regulator)
- DEAF1 (DEAF1 transcription factor)
- CABP2 (calcium binding protein 2)
- TNXB (tenascin XB)
- EHMT1 (euchromatic histone lysine methyltransferase 1)
- UFD1 (ubiquitin recognition factor in ER associated degradation 1)
- COLEC12 (collectin subfamily member 12)
- SHH (sonic hedgehog signaling molecule)
- SORL1 (sortilin related receptor 1)
- GLI1 (GLI family zinc finger 1)
- SMCHD1 (structural maintenance of chromosomes flexible hinge domain containing 1)
- DMXL2 (Dmx like 2)
- IFIH1 (interferon induced with helicase C domain 1)
- GTF2IRD1 (GTF2I repeat domain containing 1)
- FAM114A1 (family with sequence similarity 114 member A1)
- TPR (translocated promoter region, nuclear basket protein)
- ARVCF (ARVCF delta catenin family member)
- SPTAN1 (spectrin alpha, non-erythrocytic 1)
- FBN2 (fibrillin 2)
- AP3B2 (adaptor related protein complex 3 subunit beta 2)
- TTC21B (tetratricopeptide repeat domain 21B)
- LAMA1 (laminin subunit alpha 1)
- TNXA (tenascin XA (pseudogene))
- HNRNPH2 (heterogeneous nuclear ribonucleoprotein H2)
